positive regulation of chemokine production (GO:0032722)
Mus musculus, miEAA, GO Annotations indirect mature

microRNAs (106):
mmu-let-7e-5p, mmu-let-7i-5p, mmu-miR-105, mmu-miR-106a-5p, mmu-miR-10a-5p, mmu-miR-10b-5p, mmu-miR-1192, mmu-miR-1195, mmu-miR-1199-5p, mmu-miR-122-5p, mmu-miR-124-3p, mmu-miR-125a-5p, mmu-miR-125b-5p, mmu-miR-129-5p, mmu-miR-135a-5p, mmu-miR-136-5p, mmu-miR-142a-3p, mmu-miR-146a-5p, mmu-miR-149-5p, mmu-miR-150-5p, mmu-miR-151-5p, mmu-miR-155-5p, mmu-miR-15a-5p, mmu-miR-16-5p, mmu-miR-17-5p,
mmu-miR-181a-5p, mmu-miR-181b-5p, mmu-miR-182-5p, mmu-miR-1839-5p, mmu-miR-1894-5p, mmu-miR-1896, mmu-miR-1897-3p, mmu-miR-1938, mmu-miR-194-5p, mmu-miR-1964-5p, mmu-miR-19a-3p, mmu-miR-1b-5p, mmu-miR-200b-3p, mmu-miR-203-3p, mmu-miR-205-5p, mmu-miR-207, mmu-miR-20a-5p, mmu-miR-210-3p, mmu-miR-223-3p, mmu-miR-26a-5p, mmu-miR-27a-3p, mmu-miR-290a-5p, mmu-miR-291a-3p, mmu-miR-292a-5p, mmu-miR-294-3p,
mmu-miR-295-3p, mmu-miR-296-3p, mmu-miR-298-5p, mmu-miR-29a-3p, mmu-miR-302a-3p, mmu-miR-302b-3p, mmu-miR-302d-3p, mmu-miR-3059-5p, mmu-miR-3065-5p, mmu-miR-3087-3p, mmu-miR-3089-5p, mmu-miR-3097-5p, mmu-miR-31-5p, mmu-miR-3108-5p, mmu-miR-3110-5p, mmu-miR-329-3p, mmu-miR-339-5p, mmu-miR-343, mmu-miR-3471, mmu-miR-3473c, mmu-miR-351-5p, mmu-miR-362-3p, mmu-miR-410-5p, mmu-miR-425-5p, mmu-miR-455-3p,
mmu-miR-466b-3p, mmu-miR-466c-3p, mmu-miR-466d-5p, mmu-miR-466f-3p, mmu-miR-466h-5p, mmu-miR-466i-5p, mmu-miR-466j, mmu-miR-466k, mmu-miR-466l-5p, mmu-miR-466m-3p, mmu-miR-466m-5p, mmu-miR-466n-5p, mmu-miR-466o-3p, mmu-miR-466p-3p, mmu-miR-466q, mmu-miR-467b-5p, mmu-miR-487b-3p, mmu-miR-489-3p, mmu-miR-495-3p, mmu-miR-5125, mmu-miR-5128, mmu-miR-5135, mmu-miR-541-5p, mmu-miR-546, mmu-miR-669m-5p,
mmu-miR-706, mmu-miR-712-5p, mmu-miR-7578, mmu-miR-804, mmu-miR-9-5p, mmu-miR-98-5p
